Organism: Homo sapiens
Source: Gene Ontology annotations
Aspect: biological process
Evidence codes: IBA biological aspect of ancestor; IDA direct assay; IEA electronic annotation; IMP mutant phenotype; ISS sequence or structural similarity

Genes annotated directly (23):
- AKAP9 (A-kinase anchoring protein 9): involved in, IMP PMID:29162697
- ANKRD53 (ankyrin repeat domain 53): involved in, IMP PMID:26820536; IBA
- ARL2 (ARF like GTPase 2): involved in, IDA PMID:10831612; IDA PMID:20740604
- CAV3 (caveolin 3): involved in, ISS; IEA
- CDK5R1 (cyclin dependent kinase 5 regulatory subunit 1): involved in, ISS
- CDK5RAP2 (CDK5 regulatory subunit associated protein 2): involved in, IMP PMID:29162697
- CLASP1 (cytoplasmic linker associated protein 1): involved in, ISS PMID:23727231
- CLIP1 (CAP-Gly domain containing linker protein 1): involved in, IMP PMID:15262990; IMP PMID:17889670; IBA
- DCTN1 (dynactin subunit 1): involved in, IMP PMID:16505168; IDA PMID:23874158
- DRG1 (developmentally regulated GTP binding protein 1): involved in, IMP PMID:28855639
- FES (FES proto-oncogene, tyrosine kinase): involved in, IMP PMID:15485904
- MAP1B (microtubule associated protein 1B): involved in, IEA
- MAPRE1 (microtubule associated protein RP/EB family member 1): involved in, IDA PMID:27225956; IMP PMID:29162697
- MAPT (microtubule associated protein tau): involved in, IDA PMID:1421571; IDA PMID:7706316
- NAV3 (neuron navigator 3): involved in, IMP PMID:25678558
- NUMA1 (nuclear mitotic apparatus protein 1): involved in, IMP PMID:12445386
- OCLN (occludin): involved in, ISS
- PSRC1 (proline and serine rich coiled-coil 1): involved in, IEA; ISS PMID:12427559
- RPS3 (ribosomal protein S3): involved in, IMP PMID:23131551
- SKA1 (spindle and kinetochore associated complex subunit 1): involved in, IDA PMID:27225956
- SLAIN1 (SLAIN family member 1): involved in, IBA
- SLAIN2 (SLAIN family member 2): involved in, IMP PMID:21646404; IBA
- TOGARAM1 (TOG array regulator of axonemal microtubules 1): involved in, ISS

Further genes annotated to more specific terms (7):
- CKAP5 (cytoskeleton associated protein 5)
- GIT1 (GIT ArfGAP 1)
- HSPA1A (heat shock protein family A (Hsp70) member 1A)
- HSPA1B (heat shock protein family A (Hsp70) member 1B)
- MECP2 (methyl-CpG binding protein 2)
- PAK1 (p21 (RAC1) activated kinase 1)
- PDE4DIP (phosphodiesterase 4D interacting protein)

GO term: positive regulation of microtubule polymerization
Any process that activates or increases the frequency, rate or extent of microtubule polymerization.
Identifier: GO:0031116
Synonyms: up regulation of microtubule polymerization; up-regulation of microtubule polymerization; upregulation of microtubule polymerization
Parent terms: is a positive regulation of microtubule polymerization or depolymerization; is a regulation of microtubule polymerization; is a positive regulation of protein polymerization; is a positive regulation of supramolecular fiber organization
Regulates: positively regulates microtubule polymerization
Child terms with annotated genes: positive regulation of microtubule nucleation (8)
